Organism: Homo sapiens
Source: Gene Ontology annotations
Aspect: biological process
Evidence codes: IBA biological aspect of ancestor; IDA direct assay; IEA electronic annotation; IMP mutant phenotype; ISS sequence or structural similarity; NAS non-traceable author statement

Genes annotated directly (14):
- AFG3L2 (AFG3 like matrix AAA peptidase subunit 2): involved in, IMP PMID:27642048
- ANXA6 (annexin A6): involved in, IBA
- C19orf12 (chromosome 19 open reading frame 12): involved in, IMP PMID:26136767
- LETM1 (leucine zipper and EF-hand containing transmembrane protein 1): involved in, IDA PMID:19797662; IEA
- MAIP1 (matrix AAA peptidase interacting protein 1): involved in, IMP PMID:27642048
- MCU: involved in, NAS PMID:24514027; NAS PMID:31533452; NAS PMID:31862210; IDA PMID:32494073; 2 more
- MCUB: involved in, NAS PMID:31533452; IEA; ISS; IBA
- MICU1: involved in, IMP PMID:20693986; IMP PMID:23101630; NAS PMID:24514027; IMP PMID:26903221; 5 more
- MICU2: involved in, IMP PMID:26903221; NAS PMID:31533452; IDA PMID:32494073; IBA; 1 more
- MICU3: involved in, NAS PMID:31862210; IBA
- PDZD8 (PDZ domain containing 8): involved in, IDA PMID:29097544; IEA; IBA
- SLC8A3 (solute carrier family 8 member A3): involved in, ISS; IEA
- SLC8B1 (solute carrier family 8 member B1): involved in, IMP PMID:20018762; IDA PMID:24898248; IEA
- SMDT1 (single-pass membrane protein with aspartate rich tail 1): involved in, IMP PMID:24231807; NAS PMID:24514027; IMP PMID:27099988; IMP PMID:27642048; 5 more

Complexes and other annotated entities (4):
- Mitochondrial calcium uniporter complex, MICU1 variant: involved in, NAS PMID:24514027
- Mitochondrial calcium uniporter complex, MICUB variant: involved in, NAS PMID:31533452
- Mitochondrial calcium uniporter complex, MICU1-MICU2 variant: involved in, IDA PMID:32494073
- Mitochondrial calcium uniporter complex, MICU1-MICU3 variant: involved in, NAS PMID:31862210

Further genes annotated to more specific terms (8):
ATP2A1 BNIP3 FATE1 MCUR1 RAP1GDS1 SLC25A23 SLC25A27 TGM2

GO term: mitochondrial calcium ion homeostasis
Any process involved in the maintenance of an internal steady state of calcium ions within the cytoplasm of a cell or between mitochondria and their surroundings.
Identifier: GO:0051560
Synonyms: calcium ion homeostasis in mitochondria; calcium ion homeostasis in mitochondrion; mitochondrial calcium ion concentration regulation; regulation of calcium ion concentration in mitochondria; regulation of calcium ion concentration in mitochondrion; regulation of mitochondrial calcium ion concentration
Parent terms: is a intracellular calcium ion homeostasis
Child terms with annotated genes: positive regulation of mitochondrial calcium ion concentration (9); negative regulation of mitochondrial calcium ion concentration (4)
